GO term: T-helper 1 cell diapedesis
Species: Rattus norvegicus
Database: Gene Ontology annotations
Description: The passage of a T-helper 1 cell between the tight junctions of endothelial cells lining blood vessels, typically the fourth and final step of cellular extravasation. A T-helper 1 cell is a CD4-positive, alpha-beta T cell that has the phenotype T-bet-positive and produces interferon-gamma.
Identifier: GO:0035688
Synonyms: Th1 cell diapedesis
Parent terms: is a helper T cell diapedesis; part of T-helper 1 cell extravasation
Aspect: biological process
Evidence codes: IDA direct assay

Genes annotated directly (1):
- Ccl5 (C-C motif chemokine ligand 5): involved in, IDA PMID:10477596
